Organism: Homo sapiens
Source: Harmonizome dataset DisGeNET Gene-Disease Associations
Set type: disease
Association: gene-disease associations curated from genetic association studies
Measurement: genetic association by data aggregation from genome-wide association and other genetic association studies

Genes (28):
- SMAD2 (SMAD family member 2)
- HRAS (HRas proto-oncogene, GTPase)
- TNF (tumor necrosis factor)
- PARP1 (poly(ADP-ribose) polymerase 1)
- TGFB1 (transforming growth factor beta 1)
- MTA1 (metastasis associated 1)
- MIF (macrophage migration inhibitory factor)
- ESR2 (estrogen receptor 2)
- SORBS1 (sorbin and SH3 domain containing 1)
- LGALS1 (galectin 1)
- ESR1 (estrogen receptor 1)
- STAB1 (stabilin 1)
- IFNG (interferon gamma)
- ENG (endoglin)
- NTHL1 (nth like DNA glycosylase 1)
- LGMN (legumain)
- CCND1 (cyclin D1)
- LNPEP (leucyl and cystinyl aminopeptidase)
- SERPINB6 (serpin family B member 6)
- BRD4 (bromodomain containing 4)
- TNFSF10 (TNF superfamily member 10)
- HACD1 (3-hydroxyacyl-CoA dehydratase 1)
- YBX1 (Y-box binding protein 1)
- TNFRSF1A (TNF receptor superfamily member 1A)
- IL1R2 (interleukin 1 receptor type 2)
- VEGFA (vascular endothelial growth factor A)
- TFRC (transferrin receptor)
- CAP1 (cyclase associated actin cytoskeleton regulatory protein 1)

Gene list: Mammary Adenocarcinoma
Link: https://www.disgenet.org/browser/0/1/0/C3669246
